PMC7884788-41416 2020 1167 MOESM5 ESM.xlsx-Proteins Significantly UP In US-Unnamed 23
Homo sapiens, Enrichr library Rummagene signatures

Study: PMC7884788
Set type: gene sets mined from supplementary tables of open-access papers
Resource: https://rummagene.com/

Labelled up (312):
ABCD1 ACADVL ACLY ACOT7 ACSL1 ACTR10 ACTR3 ADAR ADSS2 AIMP2 ALDH16A1 ALYREF ANAPC1 ANAPC7 ANKFY1 ANKHD1 ANKHD1-EIF4EBP3 ANKRD17 AP3D1 ARHGEF18 ASCC3 ASNS ASS1 ATIC BTF3L4
CAD CAT CBR1 CBS CCDC22 CCT2 CCT3 CCT4 CCT5 CCT6A CCT7 CCT8 CDC23 CDC42BPB CHD4 CLPX CMPK2 CMTR1 CNDP2 CNOT10 CNOT12 CNP COASY COPA COPB1
COPB2 CRYM CSNK2A1 CSNK2A3 CTTNBP2NL CYC1 DCP1A DDX1 DDX17 DDX19A DDX3X DDX46 DDX5 DDX50 DDX60 DHX16 DHX29 DHX30 DHX58 DHX9 DIAPH2 DIMT1 DIP2B DIS3L2 DMXL2
DNAJA1 DNAJC10 DNAJC2 DNMBP DNPEP DOCK9 DRG1 DSP DTX3L EEF1A1 EEF1A1P5 EEF1B2 EEF1G EHD4 EIF2AK2 EIF2AK4 EIF2S1 EIF2S2 EIF2S3 EIF2S3B ELAC2 EPPK1 EPRS1 ETFA FAM120C
FAM193A FARSA FARSB FASN FBXO7 FEN1 FERMT1 FUBP3 FUS GAPDH GBP1 GBP2 GBP3 GCH1 GDI2 GIGYF2 GMPR GNE GRHPR GRN GSR GYS1 HADHA HAUS3 HAUS5
HAUS8 HELZ2 HERC6 HGH1 HK1 HM13 HNRNPF HNRNPK HSD17B4 HSPA5 IARS1 IDH2 IDH3G IFI35 IFI44 IFIH1 IFIT1 IFIT1B IFIT2 IFIT3 IGLL1 IGLL5 ILF3 IMPDH2 ISG15
ISG20 KARS1 KDM3B KIF1A KRT8 LAP3 LARP4 LGALS3BP LIMA1 LRCH2 LRRC1 LRRC40 LRRC47 LSM4 LUZP1 MASTL MCM5 MCM7 METTL13 MIOS MNDA MOV10 MTHFD1 MX1 MX2
MYH10 MYH9 MYL6 MYO1B MYO1C MYO9B NACA NAMPT NAPA NARS1 NCAPG2 NDUFA9 NEK9 NIF3L1 NMI NOB1 NOSIP NPLOC4 NUB1 OAS1 OAS2 OASL OSBP OSBPL8 PACSIN2
PAPSS1 PARP10 PARP14 PARP4 PARP9 PCK2 PCNA PFKL PFN1 PGLS PGM3 PGP PHGDH PIK3AP1 PIK3R4 PKM PML POLR2A PPP1R21 PPP2R5D PRIM2 PRKD2 PRPF19 PRPSAP2 PRRC2B
PRRC2C PSMB9 PSMC3 PSRC1 PTCD1 PTPRF PYCR1 PYCR2 PYGL PYHIN1 PYM1 RACGAP1 RAPGEF6 RBMX RFC5 RHOG RIGI RNF213 RPS26 RPS26P11 RPS27L RRBP1 RSAD2 RTCB SAMD4B
SAMHD1 SBF1 SLC1A5 SLC25A1 SLC25A11 SLC25A13 SLC25A3 SLC25A5 SMC3 SMCHD1 SMU1 SNRPD2 SNRPE SNX33 SPATS2L SRGAP2 SRP14 SRP19 SRP54 SRP68 SRP72 STAT1 STAT2 STAU1 STAU2
STXBP1 SUFU TAP1 TARS1 TCP1 TDRD7 TIMM50 TRIM21 TRIM25 TRIM28 TRIM56 TRIP12 TTF2 TTK TUBB TUBB2B TUBB6 TUBG1 TUBGCP2 TUBGCP3 UAP1L1 UBA7 UBE2L6 UFSP2 UGDH
UPF1 UPF2 USP47 VPS53 WARS1 WASHC4 WDR6 XPNPEP1 XRN1 YTHDF1 ZC3HAV1 ZNF598
